Organism: Caenorhabditis elegans
Source: WormEnrichr library GO Cellular Component AutoRIF Predicted zscore
Set type: genes predicted for the term from their co-expression with genes already linked to it

Genes (200):
aap-1, afd-1, aipr-1, ama-1, apc-17, ark-1, athp-1, attf-3, B0432.8, B0511.12, bath-19, bltp-2, bris-1, C01F1.6, C06A5.3, C09D4.4, C10G11.6, C15C6.3, C32D5.10, C50B6.3, C50F2.2, cbp-1, cbpl-1, ced-3, ced-5,
cip-2A, clk-2, cnk-1, cnt-2, csk-1, csnk-1, cyh-1, cyld-1, D1044.6, daf-1, daf-2, dagl-2, dgk-4, dip-2, dna-2, dock-11, dog-1, egl-27, ehs-1, eipr-1, F07C6.4, F13B12.6, F20G4.2, F41H10.3, F45F2.10,
F52C6.3, F56C9.10, fnip-2, fzr-1, gex-3, gls-1, grk-1, gsox-1, hecd-1, him-1, hmp-1, hmp-2, hmr-1, hpo-11, hrpu-1, hsf-1, ing-3, inpp-4B, ints-2, jmjd-1.2, K03H1.11, K05C4.4, K06B9.4, K09F5.6, K10C3.4,
kin-4, larp-1, lat-1, let-526, let-711, let-765, lin-23, lin-36, lin-41, lin-59, lst-6, M01B12.4, M03C11.3, M04F3.5, M106.2, maco-1, mask-1, max-2, mbk-2, mel-11, mel-28, memi-1, mig-38, mrck-1, mtm-10,
mtm-3, mtm-9, nefr-1, nhl-2, nhr-274, nos-1, nosr-1, npp-14, npp-7, npp-9, num-1, pac-1, par-3, pdzd-8, phka-1, phkb-1, pis-1, plx-1, polq-1, ppm-1.D, pqn-20, pqn-41, pqn-59, pqn-87, ptc-1,
pup-2, R04E5.8, R06C7.2, R119.1, rabx-5, rbc-2, rbm-26, rga-4, rig-4, rin-1, rrf-3, rsa-2, rskn-1, sam-10, sax-7, scc-3, sel-5, sel-8, set-14, set-16, skn-1, smc-4, smp-1, snf-6, snrp-200,
sop-3, spat-3, spe-39, spk-1, sqv-5, ssl-1, sumv-1, sup-17, sur-2, T08D2.8, T10D4.6, T11G6.5, T24B8.7, T28B11.1, tag-266, tam-1, tbc-20, tbck-1, tol-1, tres-1, trr-1, tsct-2, ttc-17, unc-26, unc-34,
unc-40, unc-71, vab-1, vbh-1, vps-50, W04A8.6, W06A11.4, W09G3.6, wdr-20, wnk-1, Y37H2A.18, Y41D4B.4, Y43F8C.6, Y48G1BL.5, Y50D7A.1, Y50D7A.8, Y59A8B.21, Y92H12BR.7, zfp-1, ZK688.5, ZK809.5, znf-236, ztf-1, ztf-20, zyg-9

Set: polysome (GO:0005844)
